Organism: Mus musculus
Source: ChIP-Atlas target genes
Method: ChIP-seq peaks within 1 kb of the transcription start site, averaged over public experiments; at most 1,000 genes are listed

Genes ranked by mean peak score (42):
- Asmt (acetylserotonin O-methyltransferase)
- Sspn (sarcospan)
- Vmn2r4 (vomeronasal 2, receptor 4)
- Clcn4 (chloride channel, voltage-sensitive 4)
- Zfp268 (zinc finger protein 268)
- Ppp2r5a (protein phosphatase 2, regulatory subunit B', alpha)
- Oasl1 (2'-5' oligoadenylate synthetase-like 1)
- Dux (double homeobox)
- Tlk2 (tousled-like kinase 2 (Arabidopsis))
- Sfi1 (Sfi1 homolog, spindle assembly associated (yeast))
- Zfp985 (zinc finger protein 985)
- Zfp981 (zinc finger protein 981)
- Smarca5 (SNF2 related chromatin remodeling ATPase 5)
- Zfp984 (zinc finger protein 984)
- Zfp982 (zinc finger protein 982)
- St6galnac1 (ST6 (alpha-N-acetyl-neuraminyl-2,3-beta-galactosyl-1,3)-N-acetylgalactosaminide alpha-2,6-sialyltransferase 1)
- Kmt2a (lysine (K)-specific methyltransferase 2A)
- Zfp988 (zinc finger protein 988)
- Gm19428 (predicted gene, 19428)
- Zfp978 (zinc finger protein 978)
- Abcg2 (ATP binding cassette subfamily G member 2 (Junior blood group))
- Uba5 (ubiquitin-like modifier activating enzyme 5)
- Acad11 (acyl-Coenzyme A dehydrogenase family, member 11)
- H60b (histocompatibility 60b)
- Kmt5b (lysine methyltransferase 5B)
- Cenpu (centromere protein U)
- Fam8a1 (family with sequence similarity 8, member A1)
- Zfp991 (zinc finger protein 991)
- Serbp1 (serpine1 mRNA binding protein 1)
- Secisbp2l (SECIS binding protein 2-like)
- Spata31e2 (spermatogenesis associated 31 subfamily E member 2)
- Thap1 (THAP domain containing, apoptosis associated protein 1)
- Neto2 (neuropilin (NRP) and tolloid (TLL)-like 2)
- Tprkb (Tp53rk binding protein)
- Nat8f1 (N-acetyltransferase 8 (GCN5-related) family member 1)
- Gm6712 (predicted gene 6712)
- Prdm15 (PR domain containing 15)
- Ap1g1 (adaptor protein complex AP-1, gamma 1 subunit)
- Fut10
- Selenot (selenoprotein T)
- Ube2q2 (ubiquitin-conjugating enzyme E2Q family member 2)
- Sox10 (SRY (sex determining region Y)-box 10)

Factor: Ahcy (S-adenosylhomocysteine hydrolase)
